CXCL10 (Homo sapiens): relations recorded in MSigDB transcription factor motif sets

CXCL10 has its expression controlled by HMGA1; IRF1; IRF2; IRF7; REL; RELA; STAT1; STAT2.